Organism: Gallus gallus
Source: Gene Ontology annotations
Aspect: molecular function
Evidence codes: IEA electronic annotation

Genes annotated directly (2):
- MSRB1 (methionine sulfoxide reductase B1): enables, IEA
- MSRB3 (methionine sulfoxide reductase B3): enables, IEA

GO term: L-methionine (R)-S-oxide reductase activity
Catalysis of the reaction: [thioredoxin]-disulfide + L-methionine + H2O = L-methionine (R)-S-oxide + [thioredoxin]-dithiol.
Identifier: GO:0033745
Parent terms: is a oxidoreductase activity, acting on a sulfur group of donors, disulfide as acceptor
